Organism: Caenorhabditis elegans
Source: WormEnrichr library Coexpression Predicted GO Molecular Function 2018
Set type: genes predicted for the term from their co-expression with genes already linked to it

Genes (30):
- apc-1 (Anaphase-promoting complex subunit 1)
- bmk-1 (Kinesin-like protein)
- cep-1 (Transcription factor cep-1)
- cyn-11 (Peptidyl-prolyl cis-trans isomerase 11)
- dcr-1 (Death-promoting deoxyribonuclease)
- drh-3 (Helicase ATP-binding domain-containing protein)
- dscc-1 (Sister chromatid cohesion protein DCC1)
- eri-1 (3'-5' exonuclease eri-1)
- exos-3 (Exosome complex component RRP40)
- F52C6.3 (Ubiquitin-like domain-containing protein)
- F55A11.4 (EF-hand domain-containing protein)
- fcd-2 (FANCD2)
- H35B03.2 (Ribonuclease P protein subunit p30)
- him-1 (Structural maintenance of chromosomes protein 1)
- lin-54 (CRC domain-containing protein;Protein lin-54)
- mdt-20 (Mediator of RNA polymerase II transcription subunit 20)
- mtr-4 (mRNA transport homolog 4)
- pmlr-1 (FHA domain-containing protein)
- pot-1 (Protection of telomeres homolog 1)
- rpa-2 (Replication protein A C-terminal domain-containing protein)
- rpb-3 (DNA-directed RNA polymerase RpoA/D/Rpb3-type domain-containing protein)
- scc-1 (Sister chromatid cohesion protein 1)
- ska-1 (SKA complex subunit 1)
- ssup-72 (RNA polymerase II subunit A C-terminal domain phosphatase ssup-72)
- sut-6 (FHA domain-containing protein)
- taf-11.3 (Transcription initiation factor TFIID subunit 11)
- teg-4 (Splicing factor 3B subunit 3)
- toe-1 (HEAT repeat-containing protein 1 homolog)
- W09C3.4 (putative DNA-directed RNA polymerase III subunit RPC6)
- ythc-2 (putative ATP-dependent RNA helicase spindle-E)

Set: 5'-3' RNA polymerase activity (GO:0034062)
